Organism: Homo sapiens
Source: DisGeNET, curated associations
Class: Disease or Syndrome

Associated genes (4):
- CALCA (calcitonin related polypeptide alpha): score 0.30; CTD; 1 papers
- RARA (retinoic acid receptor alpha): score 0.30; CTD; 1 papers
- RARB (retinoic acid receptor beta): score 0.30; CTD; 1 papers
- RXRA (retinoid X receptor alpha): score 0.30; CTD; 1 papers

Disease: Sciatic Neuritis
UMLS: C0242013
